PMC8554124-DataSheet4.XLSX-19-EPHA5 EPHA5
Homo sapiens, Enrichr library Rummagene kinases

Study: PMC8554124
Set type: gene sets mined from supplementary tables of open-access papers
Resource: https://rummagene.com/

Genes (393):
ERC2, RAB6A, GRM8, SPART, CEP68, CES4A, GRIA2, FOXRED1, OTUD4, THRB, SLC24A2, TAOK3, ADAM33, PGAM1, KTN1, RPS4X, CALM1, COL19A1, HIBCH, GRIN1, PILRB, FMNL2, TP53BP1, IFT54, CYB5R1,
RANBP17, ENAH, NELL2, SLC35F1, MRPS25, NBEA, HECW1, CACNA1B, PNN, ULK3, B3GNT5, BEX1, SNAP25, ATG14, SEMA5B, UBE2QL1, PCP4, FRY, LRFN2, ITFG1, TUBB2A, PPIP5K2, CPVL, UBN1, SLC7A11,
GFAP, DNAJC2, TRPC5, MTX2, BDH1, CALB1, KIAA0319, LUZP2, WIF1, MTR, RAF1, NRBP2, SQLE, USP53, CNOT4, ADGRB3, SNAP91, FNIP2, ENTPD3, SMYD2, ITPKB, OXCT1, CRB1, RNF19A, INF2,
CORO6, RPL31, RPL6, TRIM9, CDH8, MED21, SLC25A36, FN3K, PWWP2A, CCSER2, HSPD1, ZNF516, GRM3, MECR, SUSD4, AASDH, CACNB1, LRRC49, TPCN2, HAPLN1, EPHX2, VWC2, TLL1, GPLD1, SLC25A5,
TFRC, ZDHHC11, HSP90AA1, PTPRG, SGIP1, EXOG, ERCC3, RCN2, GABARAPL3, LRPPRC, ITPR2, TIMP3, HMGN1, DAAM1, CLMN, SEMA5A, GLT1D1, RBMX, FOXP1, PNMA3, STMN3, FSTL5, NUP210, KCNIP4, NKAIN2,
ICA1, HSPB1, GFM1, ACAP3, B2M, HMGN2, GPCPD1, NRCAM, GKAP1, RNPC3, NLGN4Y, STXBP5L, NTM, ESRRG, RGS11, CDH13, BABAM2, SAT1, HMGCR, DHX35, GDAP1, SYNPO2, NXPH2, RIC3, REPS1,
PCGF5, BEX2, GRIN2A, DHDDS, MDH1, NSF, IMMT, DNM1L, SLC7A8, GFOD1, SLC9A6, PTK2, VPS53, NEGR1, GOLIM4, PNISR, FAM135B, PIAS2, SERPINB9, RPS24, GRIK4, GPHN, SON, GRID1, DCX,
FAIM2, ANK2, PTPRZ1, LRP8, NOS1, HSPH1, MBNL2, ZDHHC11B, MED14, SST, ZBTB1, RPL30, PPP1R9A, AEBP2, MAEA, SLC12A5, RPL37, ATP9B, ROBO2, NRXN1, STMN2, GRIK2, PLPPR4, AGBL4, RND3,
DCLK1, LMF1, MATCAP1, MAPK1, PTPN13, GAB1, TPT1, ME3, FGF12, ADAMTS16, PTPRK, CHRM2, NSD3, CNTNAP5, FLRT2, CACNA2D3, BCL2, FAM204A, GPT2, IGFBP5, ELOVL6, KCNH7, XPO1, CHGA, NAA15,
ATP1B3, GAP43, P4HTM, LYPLAL1, TPT1P8, HERC2, RAB3C, SYN2, WNK2, BEX3, OSBPL10, GRAMD1B, OLFM3, RIMS1, KIAA0319L, SLC30A9, OCA2, GABARAPL1, CLEC2L, USP47, TNIK, KIAA1217, OGFOD3, EIF5, HSP90AA4P,
UBE3C, DNAJB1, DDX24, LANCL2, KIF21A, EYA3, GOT1, RAB3B, RAB6D, ETFDH, INTU, WSB1, NIPBL, SUCLA2, DNAJC10, NAA16, PRP4K, LRRC4C, TSHZ1, ORMDL1, PID1, ANKS3, NLGN4X, ATP2A2, MOV10,
ATP1B1, PLCG2, SESN1, MFN1, MTMR1, RHOT2, FDPS, MYO16, NEK10, GRIN2B, RIT2, ATR, SCLT1, PTPRN, YWHAZ, BCL6, ACAT2, NELL1, DTNA, BEX4, HPCA, PRSS12, PCMTD1, LENG8, CALR,
CFAP221, PRKD1, ZBTB44, RAP1GAP, RTN1, RPS7, ATP2B3, NOXA1, DYNC2LI1, NXPH1, RPL24, SRSF5, ASPH, STX3, ARMCX3, CDH22, STXBP1, ICA1L, PSME4, SYT1, FTL, ABCB8, ATP2B2, NFE2L2, ADGRL1,
SNCA, MAP3K7, SCG2, FXR1, CLTC, HSPA1B, RNF130, SFMBT2, PPME1, RBFOX2, RPS27A, GLRA3, RPL14, SERF2, XKR4, RGS5, GSTK1, VEZT, PPP2R2B, SH3BP5, LRP4, GPC6, CHGB, CACNG2, PKN2,
HMGCS1, CCND3, MAP3K20, MSMO1, PCSK2, GNG4, NAV2, TRPC1, PLCB1, PDE3B, PGAM4, NUDT5, MMD2, EGFR, KCNJ6, GALNT11, IFNGR1, DYNC1I1, SPCS1, SRSF7, RSRP1, HERPUD1, NF1, SLC16A14, TARBP1,
DGKI, RHOBTB3, RPS19, CDH12, RAB6C, AGBL3, OSGEP, SLC16A9, GRIN3A, RPS23, KCNB1, DACH1, RTF1, RPL35A, ARHGAP20, CADPS, RTN4, HECA
